Organism: Schizosaccharomyces pombe
Source: Gene Ontology annotations
Aspect: molecular function
Evidence codes: ISO sequence orthology

Genes annotated directly (3):
- SPOM_SPAC2F3.05C (xylose and arabinose reductase): enables, ISO
- SPOM_SPAP32A8.02 (xylose and arabinose reductase): enables, ISO
- SPOM_SPBC28F2.05C (xylose and arabinose reductase): enables, ISO

GO term: L-arabinose reductase (NADPH) activity
Catalysis of the reaction: L-arabitol + NADP+ = L-arabinose + NADPH + H+.
Identifier: GO:0032867
Synonyms: L-arabinose:NADP reductase activity
Parent terms: is a aldose reductase (NADPH) activity
